Organism: Homo sapiens
Source: Harmonizome dataset CTD Gene-Chemical Interactions
Set type: chemical
Association: gene-chemical associations by manual literature curation
Measurement: association by literature curation

Genes (22):
- RARB (retinoic acid receptor beta)
- GJA1 (gap junction protein alpha 1)
- IL4 (interleukin 4)
- MUC4 (mucin 4, cell surface associated)
- IFNG (interferon gamma)
- RARA (retinoic acid receptor alpha)
- RXRA (retinoid X receptor alpha)
- CCND3 (cyclin D3)
- RB1 (RB transcriptional corepressor 1)
- IL10 (interleukin 10)
- STAT1 (signal transducer and activator of transcription 1)
- IRF1 (interferon regulatory factor 1)
- SLC10A1 (solute carrier family 10 member 1)
- IL12A (interleukin 12A)
- NFATC1 (nuclear factor of activated T cells 1)
- BCO1 (beta-carotene oxygenase 1)
- RARG (retinoic acid receptor gamma)
- TNFSF11 (TNF superfamily member 11)
- CCNE1 (cyclin E1)
- CDKN1B (cyclin dependent kinase inhibitor 1B)
- IL12B (interleukin 12B)
- IFNGR1 (interferon gamma receptor 1)

Gene list: Ro 41-5253
Link: http://ctdbase.org/detail.go?type=chem&acc=C084904
